GO term: manganese ion transport
Species: Aspergillus nidulans FGSC A4
Database: Gene Ontology annotations
Description: The directed movement of manganese (Mn) ions into, out of or within a cell, or between cells, by means of some agent such as a transporter or pore.
Identifier: GO:0006828
Parent terms: is a transition metal ion transport
Child terms with annotated genes: manganese ion transmembrane transport (4)
Aspect: biological process
Evidence codes: IBA biological aspect of ancestor

Genes annotated directly (2):
- ANIA_05633 (uncharacterized protein): involved in, IBA
- pmr1 (Ca(2+)/Mn(2+)-transporting P-type ATPase PMR1): involved in, IBA

Further genes annotated to more specific terms (3):
ANIA_03681, ANIA_04990, ANIA_04814
